microRNA set: regulation of microvillus assembly (GO:0032534)
Species: Rattus norvegicus
Database: miEAA, GO Annotations indirect mature

microRNAs (2):
- rno-miR-145-5p
- rno-miR-31a-5p
